Organism: Homo sapiens
Source: miEAA, NPInter mature

microRNAs (6):
hsa-miR-125b-1-3p, hsa-miR-532-3p, hsa-miR-92a-2-5p, hsa-miR-4319, hsa-miR-125a-3p, hsa-miR-4290

microRNA set: ZFHX2
